Organism: Homo sapiens
Source: Probes & Drugs

Targets (9):
- ABCB11 (ATP binding cassette subfamily B member 11): biochemical pActivity 4.67
- ABCC8 (ATP binding cassette subfamily C member 8): biochemical pActivity 5.8
- ABCC9 (ATP binding cassette subfamily C member 9): biochemical pActivity 5.8
- KCNJ11 (potassium inwardly rectifying channel subfamily J member 11): biochemical pActivity 5.8
- KCNJ8 (potassium inwardly rectifying channel subfamily J member 8): biochemical pActivity 5.8
- PDK1 (pyruvate dehydrogenase kinase 1): biochemical pActivity 5.06
- PDK2 (pyruvate dehydrogenase kinase 2): biochemical pActivity 5.06
- PDK3 (pyruvate dehydrogenase kinase 3): biochemical pActivity 5.06
- PDK4 (pyruvate dehydrogenase kinase 4): biochemical pActivity 5.06

Compound: ZD-6169
